Organism: Schizosaccharomyces pombe
Source: Gene Ontology annotations
Aspect: molecular function
Evidence codes: EXP inferred from experiment; IBA biological aspect of ancestor; IMP mutant phenotype

Genes annotated directly (5):
- ecl1 (extender of chronological lifespan protein Ecl1): enables, EXP (part of negative regulation of TORC1 signaling) PMID:40395999
- ecl2 (protein Ecl2): enables, EXP (part of negative regulation of TORC1 signaling) PMID:40395999
- ecl3 (protein Ecl3): enables, EXP (part of negative regulation of TORC1 signaling) PMID:40395999
- nif1: enables, IMP (has input cdr1; part of negative regulation of G2/M transition of mitotic cell cycle) PMID:9135149
- skb15: enables, IMP (has input shk1) PMID:11389855; IBA

Further genes annotated to more specific terms (4):
cgs1, ckb2, mei3, rum1

GO term: protein kinase inhibitor activity
Binds to and stops, prevents or reduces the activity of a protein kinase.
Identifier: GO:0004860
Parent terms: is a kinase inhibitor activity; is a protein kinase regulator activity
Child terms with annotated genes: protein serine/threonine kinase inhibitor activity (7)
